GO term: focal adhesion disassembly
Species: Homo sapiens
Database: Gene Ontology annotations
Description: The disaggregation of a focal adhesion into its constituent components. A focal adhesion is a complex of intracellular signaling and structural proteins that provides a structural link between the internal actin cytoskeleton and the ECM, and also functions as a locus of signal transduction activity.
Identifier: GO:0120181
Parent terms: is a cell-substrate junction disassembly
Aspect: biological process
Evidence codes: IEA electronic annotation

Genes annotated directly (1):
- PRICKLE1 (prickle planar cell polarity protein 1): involved in, IEA
